Organism: Schizosaccharomyces pombe
Source: PomBase single-locus phenotype annotations

Genes whose perturbation gives this phenotype (5):
- gad8 (serine/threonine protein kinase (AGC family) Gad8): gad8delta (deletion, Chromatin immunoprecipitation experiment) PMID:35157728
- nrm1 (protein nrm1): nrm1delta (deletion, Chromatin immunoprecipitation experiment) PMID:31260531
- rep2 (transcriptional activator MBF subunit Rep2): rep2delta (deletion, Chromatin immunoprecipitation experiment) PMID:31260531
- tor1 (TORC2 serine/threonine protein kinase Tor1): tor1delta (deletion, Chromatin immunoprecipitation experiment) PMID:35157728
- yox1 (MBF complex corepressor Yox1): yox1delta (deletion, Chromatin immunoprecipitation experiment) PMID:30134042; yox1delta (deletion, Chromatin immunoprecipitation experiment) PMID:31260531

Further genes annotated to more specific terms (1):
- rad3 (ATR checkpoint kinase Rad3)

Phenotype: increased protein localization to chromatin at MCB promoters during vegetative growth
A cell phenotype observed in the vegetative growth phase of the life cycle in which the localization of a protein to chromatin at promoters that contain MCB sites is increased.
Identifier: FYPO:0006740
Synonyms: increased protein localisation to chromatin at MCB promoters during vegetative growth; increased protein localization to chromatin at MCB-containing promoters during vegetative growth
Parent terms: is a increased protein localization to chromatin during vegetative growth
Child terms with annotated genes: increased protein localization to chromatin at MCB promoters during cellular response to hydroxyurea (1)
